Organism: Canis lupus familiaris
Source: Gene Ontology annotations
Aspect: biological process
Evidence codes: IEA electronic annotation

Genes annotated directly (2):
- GABARAP (GABA type A receptor-associated protein): involved in, IEA
- MCOLN1 (mucolipin TRP cation channel 1): involved in, IEA

GO term: positive regulation of lysosome organization
Any process that activates or increases the frequency, rate or extent of lysosome organization.
Identifier: GO:1905673
Synonyms: positive regulation of lysosome organisation; up regulation of lysosome organisation; up regulation of lysosome organization; up-regulation of lysosome organisation; up-regulation of lysosome organization; upregulation of lysosome organisation
Parent terms: is a positive regulation of vacuole organization; is a regulation of lysosome organization
Regulates: positively regulates lysosome organization
